GO term: positive regulation of dendrite morphogenesis
Species: Sus scrofa
Database: Gene Ontology annotations
Description: Any process that activates or increases the frequency, rate or extent of dendrite morphogenesis.
Identifier: GO:0050775
Synonyms: up regulation of dendrite morphogenesis; up-regulation of dendrite morphogenesis; upregulation of dendrite morphogenesis
Parent terms: is a positive regulation of cell morphogenesis; is a positive regulation of cell projection organization; is a regulation of dendrite morphogenesis; is a positive regulation of neurogenesis
Regulates: positively regulates dendrite morphogenesis
Child terms with annotated genes: positive regulation of dendritic spine morphogenesis (5)
Aspect: biological process
Evidence codes: IBA biological aspect of ancestor; IEA electronic annotation

Genes annotated directly (3):
- CDKL3 (cyclin dependent kinase like 3): involved in, IBA
- OBSL1 (obscurin like cytoskeletal adaptor 1): involved in, IBA; IEA
- SS18L1 (SS18L1 subunit of BAF chromatin remodeling complex): involved in, IBA

Genes annotated directly: involved in, IEA (7):
- ANKRD27 (ankyrin repeat domain 27)
- CAPRIN1 (cell cycle associated protein 1)
- CAPRIN2 (caprin family member 2)
- CUL7 (cullin 7)
- CUX2 (cut like homeobox 2)
- FBXW8 (F-box and WD repeat domain containing 8)
- RAB21 (RAB21, member RAS oncogene family)

Further genes annotated to more specific terms (2):
GPRASP3 PAFAH1B1
